STRN3
Homo sapiens, miEAA, NPInter mature

microRNAs (164):
hsa-miR-101-3p, hsa-miR-1179, hsa-miR-1207-3p, hsa-miR-124-3p, hsa-miR-1246, hsa-miR-1253, hsa-miR-1256, hsa-miR-125b-5p, hsa-miR-126-3p, hsa-miR-1260a, hsa-miR-1260b, hsa-miR-1263, hsa-miR-1282, hsa-miR-1284, hsa-miR-1289, hsa-miR-1301-3p, hsa-miR-1305, hsa-miR-130a-3p, hsa-miR-130b-3p, hsa-miR-1323, hsa-miR-135a-5p, hsa-miR-135b-3p, hsa-miR-137-3p, hsa-miR-142-3p, hsa-miR-143-3p,
hsa-miR-144-3p, hsa-miR-150-3p, hsa-miR-155-3p, hsa-miR-15b-3p, hsa-miR-16-2-3p, hsa-miR-186-3p, hsa-miR-188-3p, hsa-miR-195-3p, hsa-miR-196b-3p, hsa-miR-1972, hsa-miR-19a-3p, hsa-miR-19b-1-5p, hsa-miR-200a-3p, hsa-miR-200b-3p, hsa-miR-200c-3p, hsa-miR-20a-3p, hsa-miR-21-3p, hsa-miR-2113, hsa-miR-2115-3p, hsa-miR-219a-1-3p, hsa-miR-224-3p, hsa-miR-28-3p, hsa-miR-297, hsa-miR-299-3p, hsa-miR-29a-3p,
hsa-miR-29b-2-5p, hsa-miR-29c-3p, hsa-miR-301a-3p, hsa-miR-301b-3p, hsa-miR-302a-3p, hsa-miR-30a-3p, hsa-miR-30d-3p, hsa-miR-30e-3p, hsa-miR-31-3p, hsa-miR-3123, hsa-miR-3133, hsa-miR-3143, hsa-miR-3145-3p, hsa-miR-3146, hsa-miR-3148, hsa-miR-3149, hsa-miR-3154, hsa-miR-3163, hsa-miR-3185, hsa-miR-3198, hsa-miR-32-3p, hsa-miR-323a-3p, hsa-miR-330-3p, hsa-miR-335-3p, hsa-miR-33a-3p,
hsa-miR-33b-3p, hsa-miR-340-3p, hsa-miR-340-5p, hsa-miR-34c-3p, hsa-miR-361-3p, hsa-miR-376a-3p, hsa-miR-376b-3p, hsa-miR-383-5p, hsa-miR-410-3p, hsa-miR-421, hsa-miR-4272, hsa-miR-4282, hsa-miR-429, hsa-miR-4291, hsa-miR-4295, hsa-miR-4307, hsa-miR-4309, hsa-miR-4311, hsa-miR-432-3p, hsa-miR-450b-3p, hsa-miR-454-3p, hsa-miR-466, hsa-miR-4770, hsa-miR-491-3p, hsa-miR-493-3p,
hsa-miR-494-3p, hsa-miR-495-3p, hsa-miR-498-5p, hsa-miR-499a-3p, hsa-miR-500a-3p, hsa-miR-505-3p, hsa-miR-511-5p, hsa-miR-513a-3p, hsa-miR-517b-3p, hsa-miR-532-3p, hsa-miR-539-5p, hsa-miR-542-3p, hsa-miR-545-3p, hsa-miR-548a-3p, hsa-miR-548a-5p, hsa-miR-548b-3p, hsa-miR-548c-3p, hsa-miR-548d-3p, hsa-miR-548e-3p, hsa-miR-548f-3p, hsa-miR-548h-5p, hsa-miR-548k, hsa-miR-548n, hsa-miR-548o-3p, hsa-miR-548p,
hsa-miR-548u, hsa-miR-548w, hsa-miR-548x-3p, hsa-miR-550a-3p, hsa-miR-552-3p, hsa-miR-556-3p, hsa-miR-559, hsa-miR-5590-3p, hsa-miR-561-3p, hsa-miR-567, hsa-miR-570-3p, hsa-miR-574-3p, hsa-miR-578, hsa-miR-582-3p, hsa-miR-586, hsa-miR-590-3p, hsa-miR-600, hsa-miR-6088, hsa-miR-628-3p, hsa-miR-646, hsa-miR-656-3p, hsa-miR-664a-3p, hsa-miR-675-3p, hsa-miR-6835-3p, hsa-miR-7-1-3p,
hsa-miR-7-2-3p, hsa-miR-708-3p, hsa-miR-758-3p, hsa-miR-767-3p, hsa-miR-770-5p, hsa-miR-875-3p, hsa-miR-885-3p, hsa-miR-889-3p, hsa-miR-891b, hsa-miR-9-3p, hsa-miR-93-3p, hsa-miR-935, hsa-miR-944, hsa-miR-96-3p
